# 17429429-Table2

Organism: Homo sapiens
Source: Harmonizome dataset GeneSigDB Published Gene Signatures
Set type: PubMedID
Association: gene-PubMedID associations by PubMedID of publication reporting gene signature
Measurement: association by data aggregation

Genes (45):
- PRSS16 (serine protease 16)
- FTL (ferritin light chain)
- FABP4 (fatty acid binding protein 4)
- GAPDH (glyceraldehyde-3-phosphate dehydrogenase)
- MRPL38 (mitochondrial ribosomal protein L38)
- UCP1 (uncoupling protein 1)
- ZMYM1 (zinc finger MYM-type containing 1)
- CORO1A (coronin 1A)
- CDK4 (cyclin dependent kinase 4)
- TCEAL8 (transcription elongation factor A like 8)
- IL22 (interleukin 22)
- EIF4B (eukaryotic translation initiation factor 4B)
- NOTCH1 (notch receptor 1)
- EIF5A (eukaryotic translation initiation factor 5A)
- TUBB (tubulin beta class I)
- EEF1A1 (eukaryotic translation elongation factor 1 alpha 1)
- CD83 (CD83 molecule)
- EEF2 (eukaryotic translation elongation factor 2)
- LMO1 (LIM domain only 1)
- DENND2D (DENN domain containing 2D)
- TCF7 (transcription factor 7)
- CDO1 (cysteine dioxygenase type 1)
- SNAP25 (synaptosome associated protein 25)
- CCL25 (C-C motif chemokine ligand 25)
- FABP3 (fatty acid binding protein 3)
- DIRAS2 (DIRAS family GTPase 2)
- MAP2K4 (mitogen-activated protein kinase kinase 4)
- PIN1 (peptidylprolyl cis/trans isomerase, NIMA-interacting 1)
- HSPA8 (heat shock protein family A (Hsp70) member 8)
- CIDEA (cell death inducing DFFA like effector a)
- COX7A1 (cytochrome c oxidase subunit 7A1)
- EIF4A1 (eukaryotic translation initiation factor 4A1)
- MGST1 (microsomal glutathione S-transferase 1)
- DTX1 (deltex E3 ubiquitin ligase 1)
- COX8BP (cytochrome c oxidase subunit 8B, pseudogene)
- SIGLEC9 (sialic acid binding Ig like lectin 9)
- CFL1 (cofilin 1)
- BZW2 (basic leucine zipper and W2 domains 2)
- DGAT2 (diacylglycerol O-acyltransferase 2)
- DAP (death associated protein)
- FABP9 (fatty acid binding protein 9)
- CCL8 (C-C motif chemokine ligand 8)
- RPL13 (ribosomal protein L13)
- KRT28 (keratin 28)
- TLE5 (TLE family member 5, transcriptional modulator)

Study: PMID:17429429
Link: http://genesigdb.org/genesigdb/signaturedetail.jsp?signatureId=17429429-Table2
